# dTMP de novo biosynthesis (mitochondrial)

Organism: Homo sapiens
Source: Biocyc, Enrichment Map gene sets

Genes (3):
TYMS, DHFR2, SHMT2

Identifier: PWY66-385
